# 500 genes down-regulated by SARS-CoV-2 382-deletion mutant in human Nasal Epithelial Cells cells at 24 hpi from GSE162131

Organism: Homo sapiens
Source: Enrichr library COVID-19 Related Gene Sets 2021
Set type: gene sets from coronavirus studies: infection signatures, host interactors and screen hits
Resource: https://maayanlab.cloud/covid19/

Genes (449):
MACROD2, CRYL1, NUDT14, TMEM25, PIR, ASS1, SEPHS2, TSPAN15, CNPY3, CERS4, YPEL5, ADH1C, BTF3L4, CPE, DPP7, CREBRF, APOE, GRPEL2, HLA-E, PPARA, DOCK11, BAMBI, PRRX2, LGALS3, SERP1,
ABCA1, CYP1B1, IGFBP3, TTLL1, AIFM2, SNTB1, PYCR1, PLPP2, SLC7A5, TALDO1, MTHFD2, JDP2, SPIRE1, GCLC, SLC31A1, ATF3, SLC6A16, CHAC1, GPT2, VLDLR, SULT2B1, CLIC4, GSR, CA11, TRIL,
AKTIP, GIPC1, ZC3H12C, PMVK, ZFAND1, ADM2, LPGAT1, GNPTG, PGD, DDR2, BLTP3A, PIGR, FBXO32, CACNG6, EIF4EBP1, PTPRU, FGFR2, RNFT2, TRAPPC6A, SH3BGRL2, CBS, RGCC, BOD1, DCUN1D4, SELENOK,
RPS16, KCNQ1, VAT1, HLA-C, KRT15, ALDH2, SEL1L3, SH2D4A, CAVIN2, PEPD, OSGIN1, ITPKC, TMEM37, DDIT3, CCPG1, STX3, LCN2, FTH1, RORA, TMEM150C, B3GALT6, APOL6, MED6, CALCOCO2, HS6ST1,
TNIP1, TPD52L1, TBXAS1, COPB1, UBL3, NOP53, MSRB1, DGCR6, SLC19A2, TNC, DLL1, ANXA3, CEBPB, RPLP1, RDH10, ABLIM1, KRABD4, SLC7A2, TOM1, SLC35A3, RHBDD1, HSPA5, ZCWPW1, ZNF419, SIAH2,
SLC48A1, MKX, DNASE2, PXDC1, SEC63, NEU1, MXI1, MUC5B, ZFAND5, FZD1, TRIM16L, KLHL5, GULP1, STX11, MPST, MTRNR2L1, KIF21B, SLIT3, EIF2S2, DLK2, ACOT13, DENND5A, TBL1X, IL36RN, MBP,
SQSTM1, TMEM267, TBC1D16, DCAF11, RNASEL, LSAMP, DGCR6L, DHRS7, CEP68, CNDP2, PPM1H, TACSTD2, DDA1, SPART, ANO6, RRAGD, CPT1A, UBTD1, GATM, TFCP2L1, TIMM44, KCNF1, COXFA4L2, PARM1, SHC2,
TRIB3, RNASE1, MGAM, ANXA4, PROSER2, ADAM9, MPPE1, ANP32B, EPB41L5, ETS2, HAX1, CRIM1, CTSF, PHPT1, NDRG1, IGFBP5, ULBP1, SECTM1, BST2, COA5, SYBU, EPHX1, ZBTB21, PFN2, SINHCAF,
TMEM106B, CES1, BEX2, RETREG1, PRDX1, MYLIP, MAP1LC3B, ACAA2, HLA-B, FBXO2, PRRT1B, ING4, FTL, FBXO34, PRKAG2, RHBDL1, COLGALT2, NQO1, RNF187, STC2, BTF3, RIT1, CCNY, CDKN1B, SLC28A3,
CD24, ABCG2, SPSB1, CEMIP2, CNST, ERP29, ALDH1A1, TM6SF1, SMPD1, TFRC, MTRNR2L6, MUC20, LRRN1, COX7A2L, C1S, GABARAPL1, HDAC5, BACH1, CTSH, SH3BP2, ARHGAP22, AZGP1, KCNK15, AKR1C1, NDFIP1,
BPIFB1, RPS6KA2, CHST2, CFD, VIPR2, JADE2, BSPRY, CYB5D2, GSTP1, TRIM16, EPS8, TRAK2, ZNF229, SLC7A1, MTRNR2L8, CD74, NAMPT, RPS28, LYPD6B, PABPC1, ANTXR1, YPEL2, ADH1B, DHRS3, MUC21,
HTATIP2, IMPA2, SLC7A11, ATF4, PNRC1, C1R, FAM107B, ASNS, KEAP1, TTC39B, ADHFE1, ADCY9, TCEA3, GPC3, AIF1L, GPX4, CRBN, BLVRB, NUCB2, LOC102724560, CYP2S1, ABHD14B, ARHGAP20, ADM, XPOT,
STX7, TUBE1, SLC6A9, PCK2, DAPK1, SLC1A5, PSPC1, TBC1D9, TMEM260, CNTNAP2, TULP4, GDF15, ROM1, SF3B5, PCBP2, CBR1, LYN, BNIP3, GPX8, LPIN2, CHMP4B, XBP1, PCGF5, SHMT2, HLA-DRA,
VEGFB, CEBPG, CDC14B, FMO1, HBP1, MRPL23, NUPR1, BMF, PAQR4, HMOX1, GCLM, TMEM45B, THEM6, HMGB3, FAM32A, KLHL24, LHFPL6, EEF2, CYP2W1, NAA20, MEGF9, KIAA0232, CLDN7, DKK3, KLF15,
MTHFD1L, FNIP2, FRAT2, TXNRD1, CLIP4, ALDH1L2, PPTC7, OCA2, MYCL, DNAJB4, SERPINF1, FYN, GALNT18, UBE2V2, GID4, BEND6, TSC22D3, RTN4RL1, TTC9, CYB561A3, SLC1A4, SEPHS1, B4GALNT4, CYBRD1, MIA2,
TGFB2, DACT2, GRB10, RIMS1, PANX2, PHGDH, FOLR1, JTB, STAT3, CLCN3, EXOSC5, SLC3A2, CLDN4, LBH, EFEMP1, LMO4, CD99L2, PRDX5, CHMP1B, KIAA0513, FCGRT, SLC20A2, HERPUD1, EIF1, SLC39A1,
ZNF394, PMAIP1, SULF1, RRAS2, RCN1, AGA, PIK3AP1, ABCG1, MDK, HRK, TAGLN3, BMP3, PXK, TOP1MT, RBCK1, BRI3, ALDH3A1, ITPR1, SESN2, ANXA11, ALDH3A2, CHMP4C, PRPF19, HCK, MPPED2,
SPRR2E, METRNL, ASF1A, CAT, BCAT1, GUCY1A2, TPRA1, HINT3, KLHDC2, SAP30L, NSMCE3, FUT3, EIF3G, PSAT1, TBC1D15, GYPC, PYROXD1, ANKRD13A, RNF41, RSL24D1, DDX49, FNIP1, RASEF, KITLG

Study: GSE162131
